Disease: oral cavity cancer
Species: Caenorhabditis elegans
Database: Alliance of Genome Resources disease annotations
Description: A gastrointestinal system cancer that is located in the oral cavity.
Identifier: DOID:8618
Synonyms: malignant neoplasm of floor of mouth
Parent terms: is a gastrointestinal system cancer; is a Mouth Neoplasms
Child terms with annotated genes: oral cavity carcinoma in situ (1); oral squamous cell carcinoma (119); tongue cancer (23); salivary gland cancer (7)
Evidence codes: IEA electronic annotation

Associated genes (43):
- acr-3 (Acetylcholine receptor subunit beta-type acr-3): implicated via orthology, IEA based on CHRNB4 (Hsa)
- adah-1 (adenosine deaminase): marker via orthology, IEA based on ADA (Hsa)
- cyp-23A1 (CYtochrome P450 family): implicated via orthology, IEA based on CYP2E1 (Hsa)
- cyp-33A1 (CYtochrome P450 family): implicated via orthology, IEA based on CYP2E1 (Hsa)
- cyp-33B1 (CYtochrome P450 family): implicated via orthology, IEA based on CYP2E1 (Hsa)
- cyp-33C1 (CYtochrome P450 family): implicated via orthology, IEA based on CYP2E1 (Hsa)
- cyp-33C11 (CYtochrome P450 family): implicated via orthology, IEA based on CYP2E1 (Hsa)
- cyp-33C12 (CYtochrome P450 family): implicated via orthology, IEA based on CYP2E1 (Hsa)
- cyp-33C2 (CYtochrome P450 family): implicated via orthology, IEA based on CYP2E1 (Hsa)
- cyp-33C3 (CYtochrome P450 family): implicated via orthology, IEA based on CYP2E1 (Hsa)
- cyp-33C4 (CYtochrome P450 family): implicated via orthology, IEA based on CYP2E1 (Hsa)
- cyp-33C5 (CYtochrome P450 family): implicated via orthology, IEA based on CYP2E1 (Hsa)
- cyp-33C6 (CYtochrome P450 family): implicated via orthology, IEA based on CYP2E1 (Hsa)
- cyp-33C7 (CYtochrome P450 family): implicated via orthology, IEA based on CYP2E1 (Hsa)
- cyp-33C8 (CYtochrome P450 family): implicated via orthology, IEA based on CYP2E1 (Hsa)
- cyp-33C9 (CYtochrome P450 family): implicated via orthology, IEA based on CYP2E1 (Hsa)
- cyp-33D1 (CYtochrome P450 family): implicated via orthology, IEA based on CYP2E1 (Hsa)
- cyp-33D3 (CYtochrome P450 family): implicated via orthology, IEA based on CYP2E1 (Hsa)
- cyp-33E1 (CYtochrome P450 family): implicated via orthology, IEA based on CYP2E1 (Hsa)
- cyp-33E2 (CYtochrome P450 family): implicated via orthology, IEA based on CYP2E1 (Hsa)
- cyp-34A1 (CYtochrome P450 family): implicated via orthology, IEA based on CYP2E1 (Hsa)
- cyp-34A10 (CYtochrome P450 family): implicated via orthology, IEA based on CYP2E1 (Hsa)
- cyp-34A2 (CYtochrome P450 family): implicated via orthology, IEA based on CYP2E1 (Hsa)
- cyp-34A5 (CYtochrome P450 family): implicated via orthology, IEA based on CYP2E1 (Hsa)
- cyp-34A6 (CYtochrome P450 family): implicated via orthology, IEA based on CYP2E1 (Hsa)
- cyp-34A7 (CYtochrome P450 family): implicated via orthology, IEA based on CYP2E1 (Hsa)
- cyp-34A8 (CYtochrome P450 family): implicated via orthology, IEA based on CYP2E1 (Hsa)
- cyp-34A9 (CYtochrome P450 family): implicated via orthology, IEA based on CYP2E1 (Hsa)
- cyp-35A1 (CYtochrome P450 family): implicated via orthology, IEA based on CYP2E1 (Hsa)
- cyp-35A2 (CYtochrome P450 family): implicated via orthology, IEA based on CYP2E1 (Hsa)
- cyp-35A3 (CYtochrome P450 family): implicated via orthology, IEA based on CYP2E1 (Hsa)
- cyp-35A4 (CYtochrome P450 family): implicated via orthology, IEA based on CYP2E1 (Hsa)
- cyp-35A5 (CYtochrome P450 family): implicated via orthology, IEA based on CYP2E1 (Hsa)
- cyp-35B1 (CYtochrome P450 family): implicated via orthology, IEA based on CYP2E1 (Hsa)
- cyp-35B2 (CYtochrome P450 family): implicated via orthology, IEA based on CYP2E1 (Hsa)
- cyp-35B3 (CYtochrome P450 family): implicated via orthology, IEA based on CYP2E1 (Hsa)
- cyp-35C1 (CYtochrome P450 family): implicated via orthology, IEA based on CYP2E1 (Hsa)
- cyp-35D1 (putative cytochrome P450 cyp-35D1): implicated via orthology, IEA based on CYP2E1 (Hsa)
- cyp-36A1 (putative cytochrome P450 CYP36A1): implicated via orthology, IEA based on CYP2E1 (Hsa)
- dach-1 (CYtochrome P450 family): implicated via orthology, IEA based on CYP2E1 (Hsa)
- gst-10 (Glutathione S-transferase P 10;glutathione transferase): implicated via orthology, IEA based on GSTM1 (Hsa)
- gst-23 (Glutathione S-transferase): implicated via orthology, IEA based on GSTM1 (Hsa)
- sox-2 (HMG box domain-containing protein;Transcription factor sox-2): implicated via orthology, IEA based on SOX2 (Hsa)

Further genes annotated to more specific terms (98):
- aat-1 (Large neutral amino acids transporter small subunit 1)
- aat-2 (Amino Acid Transporter)
- aat-3 (Large neutral amino acids transporter small subunit 1)
- abl-1 (F-actin binding domain-containing protein;Tyrosine-protein kinase;Tyrosine-protein kinase abl-1)
- alh-1 (Aldehyde dehydrogenase domain-containing protein;aldehyde dehydrogenase (NAD(+)))
- alh-2 (Aldehyde dehydrogenase domain-containing protein)
- arx-3 (Actin-related protein 2/3 complex subunit)
- atgp-1 (Aamy domain-containing protein;alpha-glucosidase)
- atgp-2 (Glycosyl hydrolase family 13 catalytic domain-containing protein)
- atm-1 (Serine/threonine-protein kinase ATM)
- bir-1 (Chromosomal passenger complex protein bir-1)
- bir-2 (Baculoviral IAP repeat-containing protein bir-2)
- cav-1 (Caveolin;Caveolin-1)
- cdc-73 (Cell division cycle protein 73)
- cdh-4 (Cadherin-4)
- ced-9 (Apoptosis regulator ced-9)
- ceh-30 (Homeobox protein ceh-30)
- ceh-31 (Homeobox protein ceh-31)
- chaf-2 (CAF1B/HIR1 beta-propeller domain-containing protein)
- cki-2 (Cyclin-dependent kinase inhibitor domain-containing protein)
- cnt-2 (Arf-GAP with ANK repeat and PH domain-containing protein cnt-2)
- coh-1 (Rad21/Rec8-like protein C-terminal eukaryotic domain-containing protein;Rad21_Rec8 domain-containing protein)
- crt-1 (Calreticulin)
- cyd-1 (G1/S-specific cyclin-D)
- cyp-44A1 (putative cytochrome P450 CYP44)
- daf-18 (Phosphatidylinositol 3,4,5-trisphosphate 3-phosphatase and dual-specificity protein phosphatase daf-18)
- ddr-2 (Discoidin domain-containing receptor tyrosine kinase B)
- egl-15 (Myoblast growth factor receptor egl-15;receptor protein-tyrosine kinase)
- exc-14 (RING-type domain-containing protein)
- F11E6.8 (Protein kinase domain-containing protein;Serine-threonine/tyrosine-protein kinase catalytic domain-containing protein)
- F38H4.4 (Tyrosine-protein phosphatase domain-containing protein)
- F46H5.4 (C2 DOCK-type domain-containing protein)
- F55F8.7 (Protein-tyrosine-phosphatase)
- F56A4.3 (GST N-terminal domain-containing protein)
- F56A4.4 (GST N-terminal domain-containing protein)
- F59F5.3 (Protein kinase domain-containing protein)
- fnci-1 (FANCI helical domain-containing protein)
- fubl-1 (K Homology domain-containing protein)
- fubl-2 (K Homology domain-containing protein)
- fubl-3 (K Homology domain-containing protein)
- fubl-4 (K Homology domain-containing protein)
- glt-4 (Amino acid transporter;Putative sodium-dependent excitatory amino acid transporter glt-4)
- gon-4 (GON-4-like protein)
- gpd-1 (Glyceraldehyde-3-phosphate dehydrogenase 1)
- gpd-2 (Glyceraldehyde-3-phosphate dehydrogenase 2)
- gpd-3 (Glyceraldehyde-3-phosphate dehydrogenase 3)
- gpd-4 (Glyceraldehyde-3-phosphate dehydrogenase 4)
- gsk-3 (Glycogen synthase kinase-3)
- gst-1 (Glutathione S-transferase P)
- gst-25 (Glutathione S-transferase)
- gst-41 (glutathione transferase)
- him-10 (Kinetochore protein Nuf2 homolog)
- his-12 (Histone H2A)
- his-16 (Histone H2A)
- his-19 (Histone H2A)
- his-21 (Histone H2A)
- his-3 (Histone H2A)
- his-30 (Histone H2A)
- his-33 (Histone H2A)
- his-35 (Histone H2A)
- his-43 (Histone H2A)
- his-47 (Histone H2A)
- his-51 (Histone H2A)
- his-53 (Histone H2A)
- his-57 (Histone H2A)
- his-61 (Histone H2A)
- his-65 (Histone H2A)
- his-68 (Histone H2A)
- his-7 (Histone H2A)
- jac-1 (Fibronectin type-III domain-containing protein;Juxtamembrane domain-associated catenin)
- jun-1 (BZIP domain-containing protein;Transcription factor jun-1)
- K03B8.6 (uncharacterized protein)
- let-23 (Receptor tyrosine-protein kinase let-23;receptor protein-tyrosine kinase)
- lin-44 (Abnormal cell lineage protein 44)
- mes-2 (Histone-lysine N-methyltransferase mes-2)
- mkk-4 (MAP kinase kinase mkk-4)
- mthf-1 (putative methylenetetrahydrofolate reductase (NADPH))
- plc-3 (1-phosphatidylinositol 4,5-bisphosphate phosphodiesterase gamma plc-3)
- prdx-2 (Peroxiredoxin prdx-2)
- R09H10.3 (putative 5-hydroxyisourate hydrolase R09H10.3)
- scc-1 (Sister chromatid cohesion protein 1)
- sek-6 (mitogen-activated protein kinase kinase)
- set-16 (PHD-type domain-containing protein)
- skpt-1 (F-box domain-containing protein)
- srp-2 (Serpin domain-containing protein)
- srp-8 (Serpin domain-containing protein)
- swsn-7 (ARID domain-containing protein;SWI/SNF chromatin remodeling complex subunit swsn-7)
- T13H5.8 (Lipid scramblase CLPTM1L)
- trt-1 (Telomerase reverse transcriptase)
- ubh-1 (Ubiquitin carboxyl-terminal hydrolase)
- ubh-2 (Ubiquitin carboxyl-terminal hydrolase)
- ubh-3 (Ubiquitin carboxyl-terminal hydrolase)
- ver-1 (Protein ver-1)
- ver-3 (Tyrosine-protein kinase receptor ver-3)
- ver-4 (Tyrosine-protein kinase receptor ver-4)
- vha-11 (V-type proton ATPase subunit C)
- Y45G12C.3 (GST N-terminal domain-containing protein)
- ZK697.8 (putative 5-hydroxyisourate hydrolase ZK697.8)
